# uroporphyrinogen-III synthase activity

Organism: Drosophila melanogaster
Source: Gene Ontology annotations
Aspect: molecular function
Evidence codes: IBA biological aspect of ancestor; IEA electronic annotation; ISS sequence or structural similarity

Catalysis of the reaction: hydroxymethylbilane = H2O + uroporphyrinogen III.

Genes annotated directly (2):
- Uros1 (Uroporphyrinogen III synthase 1): enables, IEA; ISS; IBA
- Uros2 (Uroporphyrinogen III synthase 2): enables, IEA; ISS; IBA

Identifier: GO:0004852
Parent terms: is a hydro-lyase activity
